# CYCLOSTREPTIN

Organism: Homo sapiens
Source: DGIdb

Targets (16):
- TUBA1B (tubulin alpha 1b): DTC
- TUBA3D (tubulin alpha 3d): DTC
- TUBB8 (tubulin beta 8 class VIII): DTC
- TUBB4A (tubulin beta 4A class IVa): DTC
- TUBB2A (tubulin beta 2A class IIa): DTC
- TUBA1A (tubulin alpha 1a): DTC
- TUBB2B (tubulin beta 2B class IIb): DTC
- TUBA4A (tubulin alpha 4a): DTC
- TUBB6 (tubulin beta 6 class V): DTC
- TUBB3 (tubulin beta 3 class III): DTC
- TUBB (tubulin beta class I): DTC
- TUBA3C (tubulin alpha 3c): DTC
- TUBB1 (tubulin beta 1 class VI): DTC
- TUBA1C (tubulin alpha 1c): DTC
- TUBA3E (tubulin alpha 3e): DTC
- TUBB4B (tubulin beta 4B class IVb): DTC
